Organism: Homo sapiens
Source: miEAA, miRTarBase mature

microRNAs (14):
- hsa-miR-4282
- hsa-miR-1271-5p
- hsa-miR-139-5p
- hsa-miR-484
- hsa-miR-1915-5p
- hsa-miR-92a-3p
- hsa-miR-556-3p
- hsa-miR-129-5p
- hsa-miR-96-5p
- hsa-miR-4642
- hsa-miR-153-5p
- hsa-miR-33a-5p
- hsa-miR-542-3p
- hsa-miR-182-5p

microRNA set: RPS23
